microRNA set: ADGRF4
Species: Homo sapiens
Database: miEAA, miRTarBase mature

microRNAs (1):
- hsa-miR-132-3p
